Phenotype: absent inferior colliculus
Species: Mus musculus
Database: Mouse Genome Informatics, Mammalian Phenotype annotations of single-gene genotypes
Description: absence of the paired inferior eminence of the mesencephalic tectum
Identifier: MP:0009039
Synonyms: absent corpora quadrigeminum posterius; absent inferior nasal colliculus; absent posterior quadrigeminal body
Parent terms: is a abnormal inferior colliculus morphology

Genes whose perturbation gives this phenotype (4):
- En1 (engrailed 1): En1<tm2Alj>/En1<tm2Alj> PMID:17537797
- Fgf8 (fibroblast growth factor 8): Fgf8<tm1.1Mrt>/Fgf8<tm1.1Mrt> PMID:9462741; Fgf8<tm1.1Mrt>/Fgf8<tm1.2Mrt> PMID:9462741
- Lrp6 (low density lipoprotein receptor-related protein 6): Lrp6<Gt(Ex187)Byg>/Lrp6<Gt(Ex187)Byg> PMID:11029008
- Tfap2d (transcription factor AP-2, delta): Tfap2d<tm1Mos>/Tfap2d<tm1Mos> PMID:21858141
